# Zfp12

Organism: Mus musculus
Source: miEAA, miRTarBase mature

microRNAs (8):
- mmu-let-7b-5p
- mmu-miR-3097-3p
- mmu-miR-329-3p
- mmu-miR-362-3p
- mmu-miR-362-5p
- mmu-miR-466g
- mmu-miR-717
- mmu-miR-7b-5p
